cellular response to UV
Arabidopsis thaliana, Gene Ontology annotations

Any process that results in a change in state or activity of a cell (in terms of movement, secretion, enzyme production, gene expression, etc.) as a result of an ultraviolet radiation (UV light) stimulus. Ultraviolet radiation is electromagnetic radiation with a wavelength in the range of 10 to 380 nanometers.

Identifier: GO:0034644
Synonyms: cellular response to ultraviolet light stimulus; cellular response to ultraviolet radiation stimulus; cellular response to UV light stimulus; cellular response to UV radiation stimulus
Parent terms: is a response to UV; is a cellular response to light stimulus
Child terms with annotated genes: UV-damage excision repair (2); cellular response to UV-A (4); cellular response to UV-B (7); cellular response to UV-C (4)
Aspect: biological process
Evidence codes: IMP mutant phenotype

Genes annotated directly (1):
- WRR4 (Disease resistance protein (TIR-NBS-LRR class)): involved in, IMP PMID:25656510

Further genes annotated to more specific terms (17):
AT2G22960, AT4G34280, SAC52, ERCC1, SEP2, CSD2, REV3, ETL1, CSD3, PCC1, CSD1, TED4, ELIP2, POLD3, AT2G42690, SEP1, ELIP1
